# Wnt1

Organism: Mus musculus
Source: miEAA, miRTarBase mature

microRNAs (4):
- mmu-miR-98-5p
- mmu-miR-148a-3p
- mmu-miR-146a-5p
- mmu-miR-19b-3p
